Organism: Homo sapiens
Source: Enrichr library Rummagene transcription factors
Set type: gene sets mined from supplementary tables of open-access papers
Resource: https://rummagene.com/

Genes (20):
DIAPH3, EXT1, HAUS6, EEF1AKMT3, AARS2, SNAPC1, SUV39H2, PFKFB3, NUDT5, WDR12, FMNL2, SLC22A15, NAA35, ZC3H8, DENND5A, MAP4K4, XPOT, C2CD4A, NAMPT, MTX2

Gene list: PMC10363146-41598 2023 38681 MOESM1 ESM.pdf-402-CCDC79 TERB1
Study: PMC10363146
